Organism: Homo sapiens
Source: TFLink, small- and large-scale evidence

Targets (646):
HPS5, ANKRD10, MFN1, MAP1A, NOSIP, EXOSC3, KCTD2, ZFP36, RBM7, STAT2, HNRNPH1, TAF9, ZNF354B, MINDY2, HYAL3, ANKS1A, ESYT2, RPS6KA5, ZMYND8, PTPRA, ANKRA2, HDLBP, CXCL1, PPIA, RPS29,
CRYZ, HNRNPLL, CHD1, RPS8, IPMK, TRIM27, CISD1, PCNX4, DLG4, YARS2, KHDRBS1, FBXL5, PRPF40A, TEC, SLC2A13, BTN2A2, SNRPA, OSTC, ADRM1, TMEM123, DOCK4, ERCC6L2, BYSL, SLC17A7, MUTYH,
MBD4, WDR89, PABIR1, EIF2AK4, RCHY1, ABHD16A, ACTN1, RPS9, SECISBP2, DLG1, POLDIP3, WDR5B, FIS1, TNPO2, TBC1D30, HYKK, PDE4D, CIPC, MON1B, CIMAP1B, CCDC125, WDR45, ADPRHL1, CLRN3, ZMPSTE24,
ZNF282, TRA2B, GNPAT, OSR2, SLC39A7, WDR1, GMNN, PANK2, TGS1, TMEM41A, ILF2, EFCAB14, TMEM62, ZNHIT3, FBXL18, SHROOM1, ARHGEF39, DNAJC2, DRAM2, IL20RA, LARS1, RAD52, NMNAT1, ARL6IP6, NABP2,
CKAP2, RTF1, MAP4, TOPORS, SEC14L2, USF1, POFUT4, NUCB2, TMEM50B, TMX1, TIMM13, H2BC26, CHEK1, ALDH18A1, MED18, RPS3, CEPT1, ZFC3H1, GTF2H1, EIF2D, TZMP1, MYD88, CEP164, SZRD1, IFT80,
RPA2, SLC43A2, ITPKA, PATJ, NUP214, COPS2, GDPD1, VPS13B, NUF2, MTHFSD, POMT1, MRPS33, ADGRG6, MED29, SVIP, DUS2, TAF11, EFCAB5, FOXP4, PGAP2, NUBPL, DDX23, UQCRC1, PRR4, MEPCE,
TOE1, UBXN2A, PIP4K2B, F12, ZFYVE16, RAPGEF6, GGCX, CCNI2, GALK2, ITPRID2, FASTK, TUFM, HDAC6, SMC4, NCOR2, COMMD10, DAPK3, STC2, EIF2B2, ZFAND6, CLPB, SRSF5, MNX1, STYXL1, RBM18,
SEC24A, FSAF1, NXT1, PLEKHG1, GRK6, TBCB, SOAT1, PTCD1, PCBP1, PRC1, TAF12, NCOR1, AKAP9, ARGLU1, PTGES3, IFT52, CCDC61, TRMO, NUP98, POLR1F, FAM227B, SART3, PHC3, RBM48, CAP1,
RAB4B, SESN1, WDR75, MRRF, TBCK, ENTPD7, CTSH, ERCC1, RXRB, RAG1, ACOT8, MRE11, WDR27, PTCH2, MED20, RNF138, RNF7, CCDC12, NMI, PSMA4, DPCD, CKAP2L, UFC1, EPB41L5, DHCR24,
MIEF1, NME7, PTPN11, HAUS2, TBX6, TAF1C, COG5, VAMP8, ZSCAN30, LRP6, FMC1, ZNF460, THUMPD1, ACADVL, LZIC, WDR20, CTTN, MGST3, ZNF384, ANKMY2, ENY2, RRM2B, TIPARP, REEP4, LMLN,
ANAPC13, TSSC4, JAG1, IPO4, BLZF1, PRDM1, LCA5L, TUBD1, RBM4, EBAG9, COX5A, PSMD6, AARSD1, KCTD7, VMAC, ICE2, NDUFA11, TAS2R14, THOP1, OBI1, XPNPEP3, UQCRC2, ZRANB3, SLAIN2, GPN2,
FOXA2, LRRC57, MRNIP, TMEM51, MKLN1, THAP2, SMKR1, SLC38A6, CHCHD7, FDXR, DNM1L, HOXB6, SPATS2L, METTL5, SLC50A1, ANKLE2, IFT122, UBAP1, CCDC91, USO1, GABARAP, POP7, SNX3, PPAT, PSMC2,
SYPL1, AATF, SLC39A11, TMX2, PPM1J, GOLGA5, GRB2, UTP15, ATIC, RPS5, RPS19, RSRC2, PLAG1, PPM1B, MAP3K5, CFDP1, ADGRV1, UGP2, LRRC1, EDEM3, GCC1, SAR1B, EHD1, NFX1, CETN3,
MDP1, HECTD4, SMU1, DUSP28, HLA-G, IL5, SRP14, MED19, RPL27A, GDPGP1, AIFM1, TMEM14B, TUBA4A, UHMK1, RAD50, NFKBIZ, SEMA3C, TMEM161B, KLHL27, SRSF10, AKAP11, RGS5, POLR2I, KIF9, DDX31,
GLCCI1, TSLIG3C, PSMD5, PFAS, PPP1R3E, TMEM141, SMARCAD1, DTX4, HERC3, MAGOHB, LDHB, THUMPD3, WDR74, HMCES, DNAJC18, PSMD9, SPRYD4, R3HDM2, ZNHIT1, TPRN, KCTD5, SETD9, TASP1, ITGB1, SGO1,
ACTMAP, CENPK, H3-3A, PCK2, ZNF12, RAD17, SEPTIN2, TIMMDC1, SNRPD1, NMT1, DFFB, GGA3, DCP2, RHOF, IARS1, HIKESHI, TTI2, HARS1, HIBCH, NEURL4, ZNF789, ARL6IP1, GOLGA1, GCHFR, NOD1,
HMGCR, STK11IP, LUC7L2, CHKB-CPT1B, MAP4K1, UBXN4, TRIM8, NEDD9, SIPA1L3, HNF4A, MRPS7, CNNM2, DSN1, RPS6KB1, PANK3, ATG12, PLOD3, PPWD1, NKTR, HACL2, DRC9, PSAT1, CEP57L1, SH2B2, PKP2,
MARCHF3, KLHL20, WBP1, ARHGAP27, CCDC34, ADAP2, C1orf210, CPSF4, AIMP1, STIM2, MFN2, NCOA3, HCFC1R1, TCF19, TMEM87A, MLKL, G3BP2, SLC26A6, AP1B1, GOLGA3, TNFRSF10A, USP3, MED13L, SACK1B, SMO,
PRR12, TMEM91, PAN2, UBB, HEMK2, ACOX3, RPS20, APAF1, NUDCD3, WDSUB1, PVR, EEF1A1, TLL2, KLHDC2, RIMOC1, H2BC9, PRH1, ACAD9, YJU2B, SIDT1, TMEM259, FANCC, TICAM1, GLRX, APBB2,
SH2B1, ANXA2, RNF32, PAICS, HSP90AA1, MUC1, LCA5, ATP10B, NOCT, FKBP14, TCAF1, AURKB, TMEM138, SMC3, ZNF35, RLF, SLC38A1, PSPC1, KLHL18, CCHCR1, NAA80, PNPLA3, ST13, TUFT1, WDR55,
PROCA1, C2CD4A, NFU1, ZBED4, THOC6, ZNRF2, DGLUCY, IKBIP, KAZALD1, NFE2L2, SETD4, TARS1, MCEE, SHH, CIC, RALB, HMGB2, IRF2BP2, SEMA4F, RHEBL1, SET, RBM27, MAN2A2, DDX55, WDR6,
REX1BD, ZBTB18, SKA1, PER1, TYW5, METTL17, APRT, C1GALT1, LIN54, RPL13A, STARD3, ZFAND1, RBM33, H3C1, LARP1, TXNDC5, TMBIM4, VRK2, POLL, CEP104, EEF1B2, AP1M1, DCAKD, VMP1, NAA40,
DYNC2I1, POP5, DAXX, FZD1, BZW2, G3BP1, PHF7, OSBPL8, PPP1R12A, SPINT1, ACLY, PIK3C2A, SMOX, PTPN23, NFYC, SIK3, ZSCAN29, CRLS1, RALY, SELENOK, CEP63, POU2F1, EGLN2, PPFIBP1, RPL37,
SEPTIN7, GLYCTK, RAD1, PHF5A, CTC1, TRMT10C, BSCL2, FNTB, EFHD1, TEFM, RSBN1, TP53BP1, PLEKHA8, SLC25A45, GZF1, HNRNPL, IER3, MAIP1, ISCU, TRA2A, ZNF133, PRKCI, HELQ, C11orf71, TAF1B,
ZNF688, CCDC7, RUFY2, USP1, SLC24A1, SMG1, NADK2, BAP1, HDHD5, TMEM68, LTO1, GMEB1, UBXN8, GANC, EIF3K, PPP2R5B, MTSS1, NAP1L1, DPM2, ITGB5, IL23A, MRPS27, CYB561A3, H2AC25, MYL12A,
COPS4, GALNT11, RAB11A, DTWD1, GSK3B, EDC3, KPTN, ENC1, AK6, ATP9B, PLAC8, PSMD12, SMTN, CHKB, MATCAP1, TRMT44, CCDC28B, ZBTB45, ALDH2, INTS14, GTF3C4

Transcription factor: GLI3 (GLI family zinc finger 3)
